Cell type: Enterocytes, Small intestine
Species: Mus musculus
Database: singleCellBase
Subtypes: Pre-enterocytes; Early enterocytes
Papers: Non-equivalence of Wnt and R-spondin ligands during Lgr5+ intestinal stem cell self-renewal | Intestinal Enteroendocrine Lineage Cells Possess Homeostatic and Injury-Inducible Stem Cell Activity | Human Intestinal Organoids Maintain Self-Renewal Capacity and Cellular Diversity in Niche-Inspired Culture Condition | Tracing the origin of adult intestinal stem cells
Tissue: Small intestine

Markers, PMID 28467820 (2):
Alpi, Reg1

Markers, PMID 28467820 (1):
- Gm3336 (predicted gene 3336)

Markers, PMID 28686870 (1):
- Reg1 (regenerating islet-derived 1)

Markers, PMID 30526881 (2):
Fabp1 Krt19

Markers, PMID 31092921 (1):
Alpi
